Phenylpropanolamine
Homo sapiens, Harmonizome dataset CTD Gene-Chemical Interactions

Link: http://ctdbase.org/detail.go?type=chem&acc=D010665
Set type: chemical
Association: gene-chemical associations by manual literature curation
Measurement: association by literature curation

Genes (8):
CREB1, MAOA, MAOB, NPY, NPY1R, POMC, PRKAR2A, SOD2
